Organism: Homo sapiens
Source: Orphanet rare diseases and associated genes

Associated genes (1):
- EPG5 (ectopic P-granules 5 autophagy tethering factor): disease-causing germline mutation(s) (loss of function), PMID:23222957

Disease: Vici syndrome
Vici syndrome is a very rare and severe congenital multisystem disorder characterized by the principal features of agenesis of the corpus callosum, cataracts, oculocutaneous hypopigmentation, cardiomyopathy and combined immunodeficiency.
Identifier: ORPHA:1493
Parent terms: is a Syndrome associated with dilated cardiomyopathy; is a Syndrome with a cerebellar malformation as a major feature; is a Syndrome with corpus callosum agenesis/dysgenesis as a major feature; is a Multiple congenital anomalies/dysmorphic syndrome-intellectual disability; is a Multiple congenital anomalies/dysmorphic syndrome without intellectual disability; is a Genetic hypopigmentation of the skin; is a Genetic syndrome with corpus callosum agenesis/dysgenesis as a major feature; is a Genetic syndrome with a cerebellar malformation as a major feature; is a Genetic multiple congenital anomalies/dysmorphic syndrome-intellectual disability; is a Syndromic genetic cataract; is a Genetic multiple congenital anomalies/dysmorphic syndrome without intellectual disability; is a Syndrome with combined immunodeficiency; is a Hypopigmentation of the skin; is a Syndromic cataract
